Organism: Danio rerio
Source: Gene Ontology annotations
Aspect: biological process
Evidence codes: IMP mutant phenotype; ISS sequence or structural similarity

Genes annotated directly (4):
- utp25 (UTP25 small subunit processor component): acts upstream of or within, IMP PMID:28263972
- foxd3 (forkhead box D3): acts upstream of or within, IMP PMID:16499899
- hand2 (heart and neural crest derivatives expressed 2): acts upstream of or within, IMP PMID:17008447
- gdnfa (glial cell derived neurotrophic factor a): involved in, ISS

Further genes annotated to more specific terms (1):
- ascl1a (achaete-scute family bHLH transcription factor 1a)

GO term: sympathetic nervous system development
The process whose specific outcome is the progression of the sympathetic nervous system over time, from its formation to the mature structure. The sympathetic nervous system is one of the two divisions of the vertebrate autonomic nervous system (the other being the parasympathetic nervous system). The sympathetic preganglionic neurons have their cell bodies in the thoracic and lumbar regions of the spinal cord and connect to the paravertebral chain of sympathetic ganglia. Innervate heart and blood vessels, sweat glands, viscera and the adrenal medulla. Most sympathetic neurons, but not all, use noradrenaline as a post-ganglionic neurotransmitter.
Identifier: GO:0048485
Parent terms: is a system development; is a animal gross anatomical part developmental process; part of autonomic nervous system development
Child terms with annotated genes: sympathetic ganglion development (1)
